Organism: Mus musculus
Source: Gene Ontology annotations
Aspect: molecular function
Evidence codes: IDA direct assay; IEA electronic annotation; IMP mutant phenotype; ISO sequence orthology

Genes annotated directly (6):
- Nherf1 (NHERF family PDZ scaffold protein 1): contributes to, ISO
- Slc32a1 (solute carrier family 32 (GABA vesicular transporter), member 1): enables, ISO; IEA
- Slc6a1 (solute carrier family 6 (neurotransmitter transporter, GABA), member 1): enables, IMP (has target start location external side of plasma membrane; has target end location cytoplasmic side of plasma membrane; occurs in hippocampal formation; happens during juvenile stage) PMID:15106822
- Slc6a13 (solute carrier family 6 (neurotransmitter transporter, GABA), member 13): enables, ISO; IEA
- Slc6a6 (solute carrier family 6 (neurotransmitter transporter, taurine), member 6): enables, IDA PMID:9375654; ISO; IEA
- Slc7a14: enables, IDA PMID:36640347

Further genes annotated to more specific terms (5):
Slc6a11, Slc36a2, Slc6a12, Slc6a8, Slc36a1

GO term: gamma-aminobutyric acid transmembrane transporter activity
Enables the transfer of gamma-aminobutyric acid from one side of a membrane to the other. Gamma-aminobutyric acid is 4-aminobutyrate (GABA).
Identifier: GO:0015185
Synonyms: 4-aminobutanoate transporter activity; 4-aminobutyrate transporter activity; GABA transporter activity
Parent terms: is a amino acid transmembrane transporter activity; is a carboxylic acid transmembrane transporter activity
Child terms with annotated genes: gamma-aminobutyric acid:sodium:chloride symporter activity (6); gamma-aminobutyric acid:proton symporter activity (2); gamma-aminobutyric acid:proton antiporter activity (1)
